membrane bending
Mus musculus, Gene Ontology annotations

A membrane organization process resulting in the bending of a membrane.

Identifier: GO:0097753
Parent terms: is a membrane organization
Aspect: biological process
Evidence codes: IBA biological aspect of ancestor; ISO sequence orthology

Genes annotated directly (4):
- Ica1 (islet cell autoantigen 1): involved in, IBA
- Ica1l (islet cell autoantigen 1-like): involved in, IBA
- Picalm (phosphatidylinositol binding clathrin assembly protein): involved in, ISO
- Sh3gl2 (SH3-domain GRB2-like 2): involved in, ISO
